Set: replication
Species: Homo sapiens
Database: Harmonizome dataset GeneRIF Biological Term Annotations
Set type: biological term
Association: gene-biological term associations from literature-supported statements describing functions of genes
Measurement: association by literature curation

Genes (982):
PAK2, ITGAM, RRM2, RBBP8, DDX5, POLL, MIR17HG, FADD, DDX11, RAD51, MIR498, HELB, PPIA, IL2RB, DRD1, ARHGAP21, SIGMAR1, WDHD1, JUN, HSPA8, POLR2A, NBN, KRAS, CDKN1B, F2RL1,
CBX1, IL18, YWHAE, SMARCAL1, NFKB1, POLD4, EIF3E, CRTC1, DLC1, FXN, CCND1, SUZ12, RPA1, IL16, INPP5D, AURKA, EIF2S1, DMD, PRKG2, SETMAR, PPP4C, ALYREF, ORC4, TBC1D20, CD6,
PTH, CIITA, CD209, OGFR, MIR29A, FAM111A, POLD1, HS3ST3B1, SRSF1, IFNA1, RB1, FGB, FZR1, IFNL1, SSB, POLB, CDK4, CDK2, FRA16D, MSN, LGALS9, TRAF6, IL32, FRA6E, RTEL1,
CHAT, BANF1, MAPK3, MAPK14, CLSPN, MMS22L, RPS6KA1, TRIM22, RAD52, APOBEC3F, CR1, BRCA2, MIR501, GPC1, BAK1, KPNA4, SMARCB1, ELF1, RECQL5, UTP3, FOXO1, TONSL, STAT6, SLC30A9, EED,
FAS, HLA-B, PTMA, RNASEL, COL8A1, PAX7, RFX1, ARHGDIB, SORL1, APOBEC3C, ABCE1, CDC25C, AP3D1, GTF2I, DGUOK, SMOC1, RAB3GAP1, MIR34C, PPP1R13L, MECP2, CAPN2, PRDM1, BRIP1, SND1, PLK1,
CCND2, MEN1, HNF4A, TERF2, TSG101, PLD3, UBQLN1, MIF, EXO1, BRCA1, MDM2, POLG, AR, RHOA, SLC6A4, TNKS, RAB14, CD40, RIOX1, HDAC1, ADIPOQ, FEM1B, GSK3B, ZFP36, PPP3R1,
PTGS2, PPIE, HNRNPU, CASP1, RUVBL2, DAXX, ZMYM2, UBE2C, HNRNPC, CXCL16, POLN, PRMT1, NGF, TBK1, PCBP1, RBFOX3, STAT2, CCNT1, TEN1, TOP2A, IL7R, BDNF, PPP1R15A, RRM1, HMGB1,
MMP12, MIR320D1, ZBED1, GSK3A, CCNK, ERN1, SMAD7, MELK, ATG7, CGAS, BIRC3, IL2RA, FN1, CXCR6, EIF4G1, ITK, KANK1, KLF15, ZNF175, EGFR, KCNJ15, DYRK1A, NR4A1, ZBTB38, ASF1A,
PLD1, PRDX1, INSM1, H4C16, SMC1A, CCL2, FOXA2, TRIM16, MAPK8, RAB5A, CD81, DNAJB1, IFNL2, IL27, CHTF18, USF1, SDCCAG8, MAST3, MGME1, H2AX, ARMS2, RTRAF, GPS2, DRD3, VPS4A,
SULT4A1, CXCR4, HERC5, RAB1A, RBPJ, HSD17B6, IL15, SPHK1, CYP2C8, TNFRSF1B, TEFM, PTGS1, DNAJC14, BAG3, ORC1, SOCS3, MIR214, APOBEC3H, CCR5, MFN2, IL10RB, HNRNPD, NLRP7, SERPINB2, ZC3H15,
PRKCD, FLOT1, CSTB, KAT5, PLAU, TGFBR3, TOP1, F8, ZBP1, IL25, MCM4, CPSF6, SYNCRIP, PRKAA1, CSNK1A1, HRAS, XPO1, CDT1, IFIH1, RNF8, PRIM1, TLR4, ARFGEF1, SRPK1, LDLR,
OXTR, MSH2, GRM7, ACBD3, MIR26B, CREBBP, MIR939, OSBP, HBB, GBF1, KIR3DL1, IRF3, HLTF, CDH13, CALR, POT1, TICRR, GZMM, MDC1, TBP, VDAC2, SMARCA5, APP, GPC5, MIR125A,
HNF1A, CD48, NEIL2, CCL5, TK2, FAN1, RAD18, ISG15, FLG, KARS1, CCL3L1, ENDOG, HSPA1A, HCFC1, CDC25A, MIR130A, CFH, MIR101-1, FANCB, ZC3HAV1, NTN1, NHEJ1, CCNG1, HMGA2, RAD21,
PPARA, DAO, PRKAB1, CLDN6, SELPLG, PPIB, FKBP8, BAX, KAT2A, MCM3, MTHFR, PER2, REV1, NMT1, SUMO3, AFF2, IFI35, FOS, PALB2, MUSK, SPI1, DTNBP1, CAV1, KRT23, HLA-DQB1,
BLM, MYCN, BAD, IL7, CHD4, WEE1, CTNNB1, DEFA1, CERT1, MCM5, NR1H3, IKBKB, GINS1, LMNB2, LRP6, CAMKK2, PTBP1, SOD1, CAMP, PDK1, SIVA1, POU2F3, F2R, PANX1, APOBEC3B,
POLDIP2, KLF6, MPG, ADARB1, ARFGAP1, RAD23A, HNRNPA1, MIR196B, MIR27A, NEIL1, CTLA4, POLI, DEFB1, RPS6KB1, XRCC5, KIR3DS1, TWNK, CFLAR, NEAT1, NTRK1, IDO2, IRF5, PADI4, RSAD2, PRMT6,
HNRNPR, RCC1, DNMT3B, IGH, DDX3X, MCM8, BLK, FASN, ST14, YBX1, BCL11B, HAVCR2, DICER1, MMS19, PLEKHA8, ADCY2, SNCA, FILIP1L, MIR491, CDK6, MIR296, APOBEC3G, ACE, HTR2A, PI4KB,
SEC61A1, PLSCR1, MTA2, CXCL8, HMOX1, PIK3R2, RPA4, UBTF, KLF2, SPRTN, FEN1, SPP1, ABCB1, TOPBP1, FANCI, OSBP2, CHORDC1, ATRX, ZNF350, PLG, RIPK1, MIR141, DDX39B, SRF, BUB1B,
INSR, PKLR, TPP1, TNRC6A, CHRNA3, UPF1, CDK9, GZMB, PDCD1, MTERF3, RELA, ERI1, MYP12, NUP98, F5, EIF4E, POLR1H, TLR2, SSH1, ABCA4, GOLGA1, DCLRE1B, TLR9, KCNH2, THADA,
PRIMPOL, PI4KA, SLX4, ATF4, APC, MCM2, DDB2, HSPA5, IL17A, PI3, SAMHD1, BCLAF1, NPM1, HACD3, FOXO3, ELK1, CBFB, PPP4R3B, HAMP, MMP9, HNRNPA2B1, MIR432, HSPA4, IFITM3, POLD3,
PTPRR, PRNP, BCL2L1, LAMTOR5, AGO2, RAB18, POLG2, GZMH, ZRANB3, AP3M1, DNAJC5, CHEK2, AKAP8, USP1, SUPT6H, COPS5, MAP3K8, TLK1, PARVB, HELQ, ICAM3, POLK, CHEK1, DTD1, PCLO,
CAPN1, PPARG, IREB2, TNFRSF1A, ATR, CINP, ORC3, ADAR, PARG, POLA2, FANCD2, IRF7, MAOA, HBA1, DNA2, ARHGEF5, RUNX1, NASP, HSP90AA1, WRNIP1, UBE2I, TSC22D3, DNAJB6, KPNA2, MAPK12,
FBH1, BCL2L11, GJA1, HSPD1, TIPIN, LMNA, APEX1, ATAD5, NFATC1, SUMO2, PKD1, TFAM, KIN, RBX1, VIPR2, TNFRSF10A, USP13, CD36, HGF, ACTN4, TIRAP, APOC1, MAP3K2, STAU1, RMI1,
DYNLT1, EIF2A, RASSF1, SUMO1, CDKN1A, VAPB, E2F1, MST1R, CENPA, NCR1, ANXA6, CCL3, SP110, KMT5A, NUCLEOLIN, CD28, FANCM, RFC4, APOE, KCNK3, GADD45A, SMARCE1, POLH, IL21, ITGB3,
ITGB2, PAK1, MTERF1, RECQL, EIF3L, MCM6, MTERF2, CD274, PIN1, PPHLN1, OPA1, ING2, DDX1, SUPT16H, EIF4B, SIX1, CENPW, NFKBIA, RXRA, TIMP1, PTN, MCM7, COMT, SLC2A1, DCLRE1C,
MYC, DMPK, CCR2, TP53BP1, SP100, RFC1, LILRB1, DBF4, PROX1, SLIT2, G3BP1, NHERF1, SRPK2, NOX4, HDAC11, TNFSF4, MTOR, CASP3, MAPK13, CDKN2B, S100A11, HSP90AB1, FAM167A, NFAT5, BST2,
IL4, FOXE1, RAPGEF4, RPA2, ESR1, INO80, RAD17, MCM10, MIR155, MIR1258, MIR221, PLK2, STAT5A, SRC, STN1, MYD88, ERH, MAPT, IL10, UNG, SIRT1, PPP4R2, EPOR, TERT, CIZ1,
PCLAF, CEBPB, HNRNPK, TREX1, MMEL1, HES1, UBE2B, IL17D, PDCD6IP, IL6, ACE2, XRCC1, SSRP1, AP2A1, POLA1, TGFBR2, DDX6, TNFRSF9, SOCS1, NFYC, CTC1, RAB7A, NUP153, CHUK, RPAIN,
MRE11, CD4, CDC7, IFI27, ZC3H12A, FBXW7, NFE2L2, STAT1, KIF6, PMS2, IFITM2, ILF2, DKK1, IL22, CSK, AIMP2, ABL2, DOCK4, WNT1, SEPTIN6, ALPP, CDK1, IL12B, FHIT, CNP,
RAD50, E2F6, ACKR1, IFNL3, SRSF2, PRKDC, MAP1LC3A, IL1RN, EPAS1, PPARGC1A, PDIA3, DNAJA1, EME1, NEK1, SIPA1L1, VRK1, TNFSF10, SPRED1, USP18, TLR8, STIL, SOCS2, NUP205, MUS81, ITIH3,
BRD4, CES1, TLR3, FCGR3A, IFITM1, MIR122, PARP10, RASSF5, SLBP, VAPA, C1QBP, FBXO5, MKNK1, TICAM1, MIR203A, MIR126, TLR7, STING1, RFC3, SSBP1, IFNB1, MLH1, PICALM, SCD, MAP2K1,
SLC2A2, NFATC3, GMNN, IL2, CTBP1, PDS5A, TSPAN7, EIF4EBP3, CSF1, MBL2, MYP3, CNR1, VEGFA, MSH6, CLU, POLE, ELAVL1, ATRIP, HNRNPH1, CTF1, UHRF1, IFI44, MIR1231, RHOU, KLK3,
H3-4, PIF1, DNMT1, PPFIA2, SP1, IQGAP1, PML, RAC1, BLTP3B, GADD45G, YY1, RAD51D, PIK3CG, CXADR, VWF, ARF1, IRF1, HPRT1, CFL1, SATB1, HSF1, CDCA7L, AKT1, KPNA1, MIR146A,
CAPRIN1, SPINK1, POU5F1, EYS, NUP62, BCL2, MMP2, TREM2, MIR132, DCAF4L2, STAT5B, SKP2, FAAP24, EIF2AK2, DHX9, MGMT, XRCC6, TRAF2, LRWD1, PDE8A, PCNA, SAP18, RFWD3, KCNQ1, PSME3,
NCAM1, JDP2, PABPC1, ECI1, LRPPRC, ORC2, RO60, IRF8, CNBP, NUAK2, WFS1, ECHS1, ADCYAP1R1, MOB1A, PCBP2, GPR174, VIM, CDC45, DUSP12, FMR1, ERCC5, PSIP1, USP7, ROBO1, CHRNA5,
P2RY2, MSX1, KAT7, AURKB, EEF1A1, TIMELESS, ACSL3, CD63, TCF7L2, CTCF, ILF3, IGF1R, CCNE1, APOM, VCP, GRB2, CDC6, CDC42, TNF, PRKD3, EZH2, KAT2B, CHAF1A, HOXD13, CDKN2A,
SUV39H1, TARBP2, FOXP3, DDB1, TFF3, CSNK2B, ABCC1, TRIM28, EPHB6, PRKRA, PTTG1IP, TOP2B, PF4, NRAS, SRSF7, PLA1A, BST1, MTBP, MX1, STAT3, HIF1A, DDX17, NCOA4, RIF1, LIG1,
ASF1B, SLC11A1, ORC6, CUL4A, AGER, SELENOP, ATP6V0C, CD8A, PTK2, TRAF5, CCL4, WRN, RECQL4, HLA-DRB1, CUX1, PARPBP, SLC1A5, PTPN2, TRIM5, CXCL10, PDE4A, DTL, NABP2, PARP1, IFNG,
TGFB1, BECN1, ATXN10, IL21R, PLD2, EWSR1, TBC1D8, RIGI, ANXA2, SYF2, POLQ, CHMP1A, ATM, HERC2, MOV10, MAPKAPK2, CACNA1C, CDH1, MCM3AP, CREB1, NFYA, FANCC, NR0B2, PLAUR, EBI3,
IFI16, TNKS2, MAPK1, TP53, G6PD, TCF4, XPA
